Cell type: T helper9 (Th9) cell, Undefined
Species: Homo sapiens
Database: CellMarker 2.0
Cell Ontology: CL:0002061
Tissue: Undefined
Condition: normal

Marker genes (10):
- CD3: company (PMID )
- CD4 (CD4 molecule): company (PMID )
- GATA3 (GATA binding protein 3): company (PMID )
- IL10 (interleukin 10): reported as IL-10; company (PMID )
- IL4 (interleukin 4): reported as IL-4; company (PMID )
- IL9 (interleukin 9): reported as IL-9; company (PMID )
- IRF4 (interferon regulatory factor 4): company (PMID )
- STAT6 (signal transducer and activator of transcription 6): company (PMID )
- TCR alpha/beta: company (PMID )
- TGF-beta: company (PMID )
